Set: hepatitis b
Species: Homo sapiens
Database: Harmonizome dataset DISEASES Experimental Gene-Disease Association Evidence Scores
Description: A viral infectious disease that results_in inflammation located_in liver, has_material_basis_in Hepatitis B virus, which is transmitted_by sexual contact, transmitted_by blood transfusions, and transmitted_by fomites like needles or syringes. The infection has_symptom fever, has_symptom fatigue, has_symptom loss of appetite, has_symptom nausea, has_symptom vomiting, has_symptom abdominal pain, has_symptom clay-colored bowel movements, has_symptom joint pain, and has_symptom jaundice. (Human Disease Ontology, DOID_2043)
Set type: disease
Association: gene-disease associations by integrating evidence from experimental studies
Measurement: genetic association by data aggregation from genome-wide association and other genetic association studies

Genes (6):
- HLA-DQA2 (major histocompatibility complex, class II, DQ alpha 2)
- HLA-DPB1 (major histocompatibility complex, class II, DP beta 1)
- CFB (complement factor B)
- HLA-DPA1 (major histocompatibility complex, class II, DP alpha 1)
- GRIN2A (glutamate ionotropic receptor NMDA type subunit 2A)
- HLA-DPB2 (major histocompatibility complex, class II, DP beta 2 (pseudogene))
